# 190830-JDY

Organism: Homo sapiens
Source: Enrichr library Enrichr Users Contributed Lists 2020
Set type: gene lists contributed by users
Resource: https://maayanlab.cloud/Enrichr

Genes (35):
- APOC3 (apolipoprotein C3)
- IGFBP2 (insulin like growth factor binding protein 2)
- IGHA1 (immunoglobulin heavy constant alpha 1)
- QPCT (glutaminyl-peptide cyclotransferase)
- GSN (gelsolin)
- FCN2 (ficolin 2)
- PSMB1 (proteasome 20S subunit beta 1)
- KLKB1 (kallikrein B1)
- RBP4 (retinol binding protein 4)
- LCP1 (lymphocyte cytosolic protein 1)
- ITIH2 (inter-alpha-trypsin inhibitor heavy chain 2)
- CDH13 (cadherin 13)
- DPT (dermatopontin)
- NID1 (nidogen 1)
- APOA2 (apolipoprotein A2)
- GANAB (glucosidase II alpha subunit)
- PF4V1 (platelet factor 4 variant 1)
- FCN1 (ficolin 1)
- ENO1 (enolase 1)
- ITIH1 (inter-alpha-trypsin inhibitor heavy chain 1)
- PKM (pyruvate kinase M1/2)
- NOTCH3 (notch receptor 3)
- IGHA2 (immunoglobulin heavy constant alpha 2 (A2m marker))
- PPBP (pro-platelet basic protein)
- CPN1 (carboxypeptidase N subunit 1)
- CRTAC1 (cartilage acidic protein 1)
- SPARC (secreted protein acidic and cysteine rich)
- PF4 (platelet factor 4)
- TUBB1 (tubulin beta 1 class VI)
- PROZ (protein Z, vitamin K dependent plasma glycoprotein)
- ASPN (asporin)
- IGF1 (insulin like growth factor 1)
- YWHAB (tyrosine 3-monooxygenase/tryptophan 5-monooxygenase activation protein beta)
- PDIA3 (protein disulfide isomerase family A member 3)
- FBN1 (fibrillin 1)
